# resistance to chemicals: decreased (acivicin)

Organism: Saccharomyces cerevisiae S288C
Source: Saccharomyces Genome Database phenotype annotations

Genes whose perturbation gives this phenotype (445):
- RSM10 (mitochondrial 37S ribosomal protein uS10m RSM10): conditional, systematic mutation set PMID:36192463
- RRP43: conditional, systematic mutation set PMID:36192463
- UTP21: conditional, systematic mutation set PMID:36192463
- CDC19: conditional, systematic mutation set PMID:36192463
- NOG1: conditional, systematic mutation set PMID:36192463
- SRB6: conditional, systematic mutation set PMID:36192463
- YIF1: conditional, systematic mutation set PMID:36192463
- RIB2: conditional, systematic mutation set PMID:36192463
- RRP15: conditional, systematic mutation set PMID:36192463
- ARC35: conditional, systematic mutation set PMID:36192463
- MOB1: conditional, systematic mutation set PMID:36192463
- RNA1: conditional, systematic mutation set PMID:36192463
- TRE2: conditional, systematic mutation set PMID:36192463
- RPN3: conditional, systematic mutation set PMID:36192463
- CDC39: conditional, systematic mutation set PMID:36192463
- SCM3: conditional, systematic mutation set PMID:36192463
- MED6: conditional, systematic mutation set PMID:36192463
- ACT1: conditional, systematic mutation set PMID:36192463
- BRR2: conditional, systematic mutation set PMID:36192463
- RPS31: conditional, systematic mutation set PMID:36192463
- RPL17A: conditional, systematic mutation set PMID:36192463
- GPI1: conditional, systematic mutation set PMID:36192463
- ERO1: conditional, systematic mutation set PMID:36192463
- CDC9: conditional, systematic mutation set PMID:36192463
- COF1: conditional, systematic mutation set PMID:36192463
- RPP0: conditional, systematic mutation set PMID:36192463
- COG3: conditional, systematic mutation set PMID:36192463
- RPL42A: conditional, systematic mutation set PMID:36192463
- KRE9: conditional, systematic mutation set PMID:36192463
- PRI2: conditional, systematic mutation set PMID:36192463
- CSE4: conditional, systematic mutation set PMID:36192463
- CSE1: conditional, systematic mutation set PMID:36192463
- PLP2: conditional, systematic mutation set PMID:36192463
- AOS1: conditional, systematic mutation set PMID:36192463
- RPT5: conditional, systematic mutation set PMID:36192463
- DIM1: conditional, systematic mutation set PMID:36192463
- RFA2: conditional, systematic mutation set PMID:36192463
- PRE7: conditional, systematic mutation set PMID:36192463
- BRN1: conditional, systematic mutation set PMID:36192463
- HYP2: conditional, systematic mutation set PMID:36192463
- RPA190 (DNA-directed RNA polymerase I core subunit RPA190): conditional, systematic mutation set PMID:36192463
- ALG13: conditional, systematic mutation set PMID:36192463
- MMS21: conditional, systematic mutation set PMID:36192463
- HYM1: conditional, systematic mutation set PMID:36192463
- SEC63: conditional, systematic mutation set PMID:36192463
- WRS1: conditional, systematic mutation set PMID:36192463
- RPT4: conditional, systematic mutation set PMID:36192463
- RRP1: conditional, systematic mutation set PMID:36192463
- HSP60: conditional, systematic mutation set PMID:36192463
- TLG1: conditional, systematic mutation set PMID:36192463
- RIB5: conditional, systematic mutation set PMID:36192463
- TFC1: conditional, systematic mutation set PMID:36192463
- RFA1: conditional, systematic mutation set PMID:36192463
- CAB1: conditional, systematic mutation set PMID:36192463
- HEM4: conditional, systematic mutation set PMID:36192463
- RPN11 (proteasome regulatory particle lid subunit RPN11): conditional, systematic mutation set PMID:36192463
- NUF2: conditional, systematic mutation set PMID:36192463
- SRB7: conditional, systematic mutation set PMID:36192463
- TIF11: conditional, systematic mutation set PMID:36192463
- ARC40: conditional, systematic mutation set PMID:36192463
- TFB4 (TFIIH/NER complex subunit TFB4): conditional, systematic mutation set PMID:36192463
- KEG1: conditional, systematic mutation set PMID:36192463
- NBP1 (Nbp1p): conditional, systematic mutation set PMID:36192463
- TIF35: conditional, systematic mutation set PMID:36192463
- KRE33: conditional, systematic mutation set PMID:36192463
- CCL1: conditional, systematic mutation set PMID:36192463
- BET5: conditional, systematic mutation set PMID:36192463
- CDC23: conditional, systematic mutation set PMID:36192463
- RRS1: conditional, systematic mutation set PMID:36192463
- YRB1: conditional, systematic mutation set PMID:36192463
- PMI40: conditional, systematic mutation set PMID:36192463
- CWC2: conditional, systematic mutation set PMID:36192463
- PZF1: conditional, systematic mutation set PMID:36192463
- PAN1: conditional, systematic mutation set PMID:36192463
- HRP1: conditional, systematic mutation set PMID:36192463
- ORC6: conditional, systematic mutation set PMID:36192463
- NUP82: conditional, systematic mutation set PMID:36192463
- POL2: conditional, systematic mutation set PMID:36192463
- NOP15 (rRNA-binding ribosome biosynthesis protein NOP15): conditional, systematic mutation set PMID:36192463
- KRE5: conditional, systematic mutation set PMID:36192463
- POP3: conditional, systematic mutation set PMID:36192463
- NDC80: conditional, systematic mutation set PMID:36192463
- POP1: conditional, systematic mutation set PMID:36192463
- SEN54: conditional, systematic mutation set PMID:36192463
- INN1: conditional, systematic mutation set PMID:36192463
- YCG1: conditional, systematic mutation set PMID:36192463
- GPI16: conditional, systematic mutation set PMID:36192463
- SEC59: conditional, systematic mutation set PMID:36192463
- ILV5: conditional, systematic mutation set PMID:36192463
- SEC7: conditional, systematic mutation set PMID:36192463
- PRE5: conditional, systematic mutation set PMID:36192463
- CRS1: conditional, systematic mutation set PMID:36192463
- PDS5: conditional, systematic mutation set PMID:36192463
- ISD11: conditional, systematic mutation set PMID:36192463
- SRP1: conditional, systematic mutation set PMID:36192463
- RSA4 (Rsa4p): conditional, systematic mutation set PMID:36192463
- DPM1: conditional, systematic mutation set PMID:36192463
- ABF1: conditional, systematic mutation set PMID:36192463
- CDC13: conditional, systematic mutation set PMID:36192463
- LCP5: conditional, systematic mutation set PMID:36192463
- PCF11: conditional, systematic mutation set PMID:36192463
- MCM7: conditional, systematic mutation set PMID:36192463
- RPL33A: conditional, systematic mutation set PMID:36192463
- SDA1: conditional, systematic mutation set PMID:36192463
- GLC7: conditional, systematic mutation set PMID:36192463
- NPA3: conditional, systematic mutation set PMID:36192463
- RPN5: conditional, systematic mutation set PMID:36192463
- CDC27: conditional, systematic mutation set PMID:36192463
- TTI1: conditional, systematic mutation set PMID:36192463
- AFG2: conditional, systematic mutation set PMID:36192463
- MED4: conditional, systematic mutation set PMID:36192463
- KAP95: conditional, systematic mutation set PMID:36192463
- TSC11: conditional, systematic mutation set PMID:36192463
- SPB1 (27S pre-rRNA (guanosine2922-2'-O)-methyltransferase): conditional, systematic mutation set PMID:36192463
- RRP7: conditional, systematic mutation set PMID:36192463
- PWP1: conditional, systematic mutation set PMID:36192463
- HEM3: conditional, systematic mutation set PMID:36192463
- SEC39: conditional, systematic mutation set PMID:36192463
- NUP1: conditional, systematic mutation set PMID:36192463
- ALG2: conditional, systematic mutation set PMID:36192463
- STU1: conditional, systematic mutation set PMID:36192463
- UTP7: conditional, systematic mutation set PMID:36192463
- TOM20 (TOM complex receptor protein TOM20): conditional, systematic mutation set PMID:36192463
- CDC6: conditional, systematic mutation set PMID:36192463
- RPN8: conditional, systematic mutation set PMID:36192463
- ULP2: conditional, systematic mutation set PMID:36192463
- GCD7: conditional, systematic mutation set PMID:36192463
- SAM35: conditional, systematic mutation set PMID:36192463
- RPT3: conditional, systematic mutation set PMID:36192463
- GDI1: conditional, systematic mutation set PMID:36192463
- ERG9: conditional, systematic mutation set PMID:36192463
- POL3 (DNA-directed DNA polymerase delta POL3): conditional, systematic mutation set PMID:36192463
- STT4: conditional, systematic mutation set PMID:36192463
- NMT1: conditional, systematic mutation set PMID:36192463
- NEO1: conditional, systematic mutation set PMID:36192463
- SUP35: conditional, systematic mutation set PMID:36192463
- TFC3 (transcription factor TFIIIC subunit TFC3): conditional, systematic mutation set PMID:36192463
- RIB7: conditional, systematic mutation set PMID:36192463
- VRG4: conditional, systematic mutation set PMID:36192463
- CWC24: conditional, systematic mutation set PMID:36192463
- OKP1: conditional, systematic mutation set PMID:36192463
- SMT3: conditional, systematic mutation set PMID:36192463
- DBP5: conditional, systematic mutation set PMID:36192463
- NNF1: conditional, systematic mutation set PMID:36192463
- SRP101: conditional, systematic mutation set PMID:36192463
- CDC26: conditional, systematic mutation set PMID:36192463
- YSH1: conditional, systematic mutation set PMID:36192463
- DUT1: conditional, systematic mutation set PMID:36192463
- PRP45: conditional, systematic mutation set PMID:36192463
- ATM1: conditional, systematic mutation set PMID:36192463
- COG2: conditional, systematic mutation set PMID:36192463
- STU2: conditional, systematic mutation set PMID:36192463
- CTF8: conditional, systematic mutation set PMID:36192463
- CDC7 (serine/threonine protein kinase CDC7): conditional, systematic mutation set PMID:36192463
- RPB10: conditional, systematic mutation set PMID:36192463
- MAK5: conditional, systematic mutation set PMID:36192463
- MCD1: conditional, systematic mutation set PMID:36192463
- UGP1: conditional, systematic mutation set PMID:36192463
- TFA1: conditional, systematic mutation set PMID:36192463
- ARB1: conditional, systematic mutation set PMID:36192463
- DBF4: conditional, systematic mutation set PMID:36192463
- THG1: conditional, systematic mutation set PMID:36192463
- RSP5: conditional, systematic mutation set PMID:36192463
- YRA1: conditional, systematic mutation set PMID:36192463
- OST1: conditional, systematic mutation set PMID:36192463
- SAD1: conditional, systematic mutation set PMID:36192463
- NUP145: conditional, systematic mutation set PMID:36192463
- YPD1: conditional, systematic mutation set PMID:36192463
- TIF5: conditional, systematic mutation set PMID:36192463
- PRP16: conditional, systematic mutation set PMID:36192463
- FCF2: conditional, systematic mutation set PMID:36192463
- RRP14: conditional, systematic mutation set PMID:36192463
- TAF12: conditional, systematic mutation set PMID:36192463
- CHS2: conditional, systematic mutation set PMID:36192463
- RRP4: conditional, systematic mutation set PMID:36192463
- NOP2: conditional, systematic mutation set PMID:36192463
- SEC17: conditional, systematic mutation set PMID:36192463
- POL5: conditional, systematic mutation set PMID:36192463
- TIM23: conditional, systematic mutation set PMID:36192463
- NOC3 (Noc3p): conditional, systematic mutation set PMID:36192463
- RPN2: conditional, systematic mutation set PMID:36192463
- NSE4: conditional, systematic mutation set PMID:36192463
- SEC1: conditional, systematic mutation set PMID:36192463
- SMC2: conditional, systematic mutation set PMID:36192463
- MCM1: conditional, systematic mutation set PMID:36192463
- PDS1: conditional, systematic mutation set PMID:36192463
- RPS15: conditional, systematic mutation set PMID:36192463
- RSC6: conditional, systematic mutation set PMID:36192463
- CET1: conditional, systematic mutation set PMID:36192463
- CDC10: conditional, systematic mutation set PMID:36192463
- SEC23 (GTPase-activating protein SEC23): conditional, systematic mutation set PMID:36192463
- BPL1: conditional, systematic mutation set PMID:36192463
- ARH1: conditional, systematic mutation set PMID:36192463
- PGI1: conditional, systematic mutation set PMID:36192463
- CWC22: conditional, systematic mutation set PMID:36192463
- SKI6: conditional, systematic mutation set PMID:36192463
- ESP1: conditional, systematic mutation set PMID:36192463
- RHO3: conditional, systematic mutation set PMID:36192463
- RPS13: conditional, systematic mutation set PMID:36192463
- SNM1: conditional, systematic mutation set PMID:36192463
- SEC26: conditional, systematic mutation set PMID:36192463
- SPP382: conditional, systematic mutation set PMID:36192463
- SEC22: conditional, systematic mutation set PMID:36192463
- UBC1: conditional, systematic mutation set PMID:36192463
- TAF10: conditional, systematic mutation set PMID:36192463
- TAF3: conditional, systematic mutation set PMID:36192463
- CDC11: conditional, systematic mutation set PMID:36192463
- SGT1: conditional, systematic mutation set PMID:36192463
- POP6: conditional, systematic mutation set PMID:36192463
- RPA43: conditional, systematic mutation set PMID:36192463
- BOS1: conditional, systematic mutation set PMID:36192463
- SNU23: conditional, systematic mutation set PMID:36192463
- KRE29: conditional, systematic mutation set PMID:36192463
- NBP35: conditional, systematic mutation set PMID:36192463
- LSM4: conditional, systematic mutation set PMID:36192463
- PSE1: conditional, systematic mutation set PMID:36192463
- MED11: conditional, systematic mutation set PMID:36192463
- PRE2: conditional, systematic mutation set PMID:36192463
- DPS1 (aspartate--tRNA ligase DPS1): conditional, systematic mutation set PMID:36192463
- DBP10: conditional, systematic mutation set PMID:36192463
- RPT6: conditional, systematic mutation set PMID:36192463
- FAF1: conditional, systematic mutation set PMID:36192463
- DRS1: conditional, systematic mutation set PMID:36192463
- STS1: conditional, systematic mutation set PMID:36192463
- SOF1: conditional, systematic mutation set PMID:36192463
- IQG1: conditional, systematic mutation set PMID:36192463
- NUP192 (Nup192p): conditional, systematic mutation set PMID:36192463
- STT3: conditional, systematic mutation set PMID:36192463
- NSE5: conditional, systematic mutation set PMID:36192463
- SEC16: conditional, systematic mutation set PMID:36192463
- NDD1: conditional, systematic mutation set PMID:36192463
- ILV3: conditional, systematic mutation set PMID:36192463
- RRP9: conditional, systematic mutation set PMID:36192463
- ATP16: conditional, systematic mutation set PMID:36192463
- NSE3: conditional, systematic mutation set PMID:36192463
- ESF1: conditional, systematic mutation set PMID:36192463
- ORC4: conditional, systematic mutation set PMID:36192463
- BRL1: conditional, systematic mutation set PMID:36192463
- SME1: conditional, systematic mutation set PMID:36192463
- TPI1: conditional, systematic mutation set PMID:36192463
- RPN1: conditional, systematic mutation set PMID:36192463
- RFT1: conditional, systematic mutation set PMID:36192463
- DBP2: conditional, systematic mutation set PMID:36192463
- BCD1: conditional, systematic mutation set PMID:36192463
- DUO1: conditional, systematic mutation set PMID:36192463
- LIP1: conditional, systematic mutation set PMID:36192463
- CAB2: conditional, systematic mutation set PMID:36192463
- ORC2: conditional, systematic mutation set PMID:36192463
- KAR1 (Kar1p): conditional, systematic mutation set PMID:36192463
- RLI1: conditional, systematic mutation set PMID:36192463
- RFC5: conditional, systematic mutation set PMID:36192463
- NOC2: conditional, systematic mutation set PMID:36192463
- NUP85: conditional, systematic mutation set PMID:36192463
- NUS1 (ditrans,polycis-polyprenyl diphosphate synthase): conditional, systematic mutation set PMID:36192463
- SPC110: conditional, systematic mutation set PMID:36192463
- NUT2: conditional, systematic mutation set PMID:36192463
- TRZ1 (tRNase Z): conditional, systematic mutation set PMID:36192463
- GUS1 (glutamate--tRNA ligase GUS1): conditional, systematic mutation set PMID:36192463
- PRT1: conditional, systematic mutation set PMID:36192463
- CDC20: conditional, systematic mutation set PMID:36192463
- MAK16: conditional, systematic mutation set PMID:36192463
- YLR317W: conditional, systematic mutation set PMID:36192463
- TIF6: conditional, systematic mutation set PMID:36192463
- MAK11: conditional, systematic mutation set PMID:36192463
- RPC17: conditional, systematic mutation set PMID:36192463
- RNA15: conditional, systematic mutation set PMID:36192463
- SMC1: conditional, systematic mutation set PMID:36192463
- PFY1: conditional, systematic mutation set PMID:36192463
- GSP1: conditional, systematic mutation set PMID:36192463
- SEN1: conditional, systematic mutation set PMID:36192463
- DCP1 (Dcp1p): conditional, systematic mutation set PMID:36192463
- SSU72: conditional, systematic mutation set PMID:36192463
- DBP6: conditional, systematic mutation set PMID:36192463
- DIS3: conditional, systematic mutation set PMID:36192463
- RET2: conditional, systematic mutation set PMID:36192463
- CRM1: conditional, systematic mutation set PMID:36192463
- UTP22: conditional, systematic mutation set PMID:36192463
- RFA3 (Rfa3p): conditional, systematic mutation set PMID:36192463
- SEN15: conditional, systematic mutation set PMID:36192463
- SEC21: conditional, systematic mutation set PMID:36192463
- SPC105: conditional, systematic mutation set PMID:36192463
- YPP1: conditional, systematic mutation set PMID:36192463
- RPN6: conditional, systematic mutation set PMID:36192463
- RPB8: conditional, systematic mutation set PMID:36192463
- GWT1: conditional, systematic mutation set PMID:36192463
- CTF13: conditional, systematic mutation set PMID:36192463
- PKC1 (protein kinase C): conditional, systematic mutation set PMID:36192463
- MRS6: conditional, systematic mutation set PMID:36192463
- RFC1 (replication factor C subunit 1): conditional, systematic mutation set PMID:36192463
- PHS1: conditional, systematic mutation set PMID:36192463
- RET1: conditional, systematic mutation set PMID:36192463
- RPR2: conditional, systematic mutation set PMID:36192463
- UTP14 (Utp14p): conditional, systematic mutation set PMID:36192463
- TFB1 (TFIIH/NER complex subunit TFB1): conditional, systematic mutation set PMID:36192463
- STN1: conditional, systematic mutation set PMID:36192463
- SUA5 (threonylcarbamoyladenylate synthase): conditional, systematic mutation set PMID:36192463
- ERG11: conditional, systematic mutation set PMID:36192463
- KRR1: conditional, systematic mutation set PMID:36192463
- TOR2: conditional, systematic mutation set PMID:36192463
- NUP57: conditional, systematic mutation set PMID:36192463
- NAB2: conditional, systematic mutation set PMID:36192463
- ASK1: conditional, systematic mutation set PMID:36192463
- RPG1: conditional, systematic mutation set PMID:36192463
- NUP116: conditional, systematic mutation set PMID:36192463
- HEM12: conditional, systematic mutation set PMID:36192463
- TAP42 (Tap42p): conditional, systematic mutation set PMID:36192463
- PGA1 (Pga1p): conditional, systematic mutation set PMID:36192463
- PFS2: conditional, systematic mutation set PMID:36192463
- CCT4: conditional, systematic mutation set PMID:36192463
- DSN1: conditional, systematic mutation set PMID:36192463
- AME1: conditional, systematic mutation set PMID:36192463
- SMD3: conditional, systematic mutation set PMID:36192463
- POL31: conditional, systematic mutation set PMID:36192463
- RVB2: conditional, systematic mutation set PMID:36192463
- TAH18: conditional, systematic mutation set PMID:36192463
- TAH11 (Tah11p): conditional, systematic mutation set PMID:36192463
- RFC2: conditional, systematic mutation set PMID:36192463
- RFC4 (replication factor C subunit 4): conditional, systematic mutation set PMID:36192463
- SMC5 (DNA repair ATPase SMC5): conditional, systematic mutation set PMID:36192463
- CAB5: conditional, systematic mutation set PMID:36192463
- TRS31: conditional, systematic mutation set PMID:36192463
- CDC16: conditional, systematic mutation set PMID:36192463
- SPC34: conditional, systematic mutation set PMID:36192463
- GNA1: conditional, systematic mutation set PMID:36192463
- SRM1: conditional, systematic mutation set PMID:36192463
- LSM8: conditional, systematic mutation set PMID:36192463
- SCL1: conditional, systematic mutation set PMID:36192463
- RPA135: conditional, systematic mutation set PMID:36192463
- NAN1: conditional, systematic mutation set PMID:36192463
- HSP10: conditional, systematic mutation set PMID:36192463
- SUA7: conditional, systematic mutation set PMID:36192463
- DCP2: conditional, systematic mutation set PMID:36192463
- CIA2: conditional, systematic mutation set PMID:36192463
- FIP1: conditional, systematic mutation set PMID:36192463
- SMC3: conditional, systematic mutation set PMID:36192463
- SPP381: conditional, systematic mutation set PMID:36192463
- RPC19: conditional, systematic mutation set PMID:36192463
- TSC13: conditional, systematic mutation set PMID:36192463
- NSL1: conditional, systematic mutation set PMID:36192463
- PGK1: conditional, systematic mutation set PMID:36192463
- PRE3: conditional, systematic mutation set PMID:36192463
- ARP3: conditional, systematic mutation set PMID:36192463
- URA6: conditional, systematic mutation set PMID:36192463
- SEC27: conditional, systematic mutation set PMID:36192463
- RPF2: conditional, systematic mutation set PMID:36192463
- CDC1: conditional, systematic mutation set PMID:36192463
- CEG1: conditional, systematic mutation set PMID:36192463
- SUI2 (translation initiation factor eIF2 subunit alpha): conditional, systematic mutation set PMID:36192463
- HEM1: conditional, systematic mutation set PMID:36192463
- PRI1: conditional, systematic mutation set PMID:36192463
- APC11: conditional, systematic mutation set PMID:36192463
- ERG13: conditional, systematic mutation set PMID:36192463
- REA1: conditional, systematic mutation set PMID:36192463
- MCM6: conditional, systematic mutation set PMID:36192463
- PGS1 (CDP-diacylglycerol--glycerol-3-phosphate 3-phosphatidyltransferase): conditional, systematic mutation set PMID:36192463
- CDC8: conditional, systematic mutation set PMID:36192463
- TFG1: conditional, systematic mutation set PMID:36192463
- TAF5: conditional, systematic mutation set PMID:36192463
- TEL2: conditional, systematic mutation set PMID:36192463
- FRQ1: conditional, systematic mutation set PMID:36192463
- IPA1: conditional, systematic mutation set PMID:36192463
- SEC8: conditional, systematic mutation set PMID:36192463
- CDC12 (septin CDC12): conditional, systematic mutation set PMID:36192463
- SPC19 (Spc19p): conditional, systematic mutation set PMID:36192463
- MYO1: conditional, systematic mutation set PMID:36192463
- ORC1 (origin recognition complex subunit 1): conditional, systematic mutation set PMID:36192463
- RIO1: conditional, systematic mutation set PMID:36192463
- VHT1: conditional, systematic mutation set PMID:36192463
- MTR4: conditional, systematic mutation set PMID:36192463
- FCF1 (rRNA-processing protein FCF1): conditional, systematic mutation set PMID:36192463
- OST2: conditional, systematic mutation set PMID:36192463
- HEM15: conditional, systematic mutation set PMID:36192463
- TRS23: conditional, systematic mutation set PMID:36192463
- SPC24: conditional, systematic mutation set PMID:36192463
- SDS22: conditional, systematic mutation set PMID:36192463
- CNS1: conditional, systematic mutation set PMID:36192463
- UBC9: conditional, systematic mutation set PMID:36192463
- CLP1: conditional, systematic mutation set PMID:36192463
- ORC3: conditional, systematic mutation set PMID:36192463
- SDH3: conditional, systematic mutation set PMID:36192463
- ASA1: conditional, systematic mutation set PMID:36192463
- GPI8: conditional, systematic mutation set PMID:36192463
- TSC3: conditional, systematic mutation set PMID:36192463
- GFA1: conditional, systematic mutation set PMID:36192463
- ROT1: conditional, systematic mutation set PMID:36192463
- BRX1: conditional, systematic mutation set PMID:36192463
- COG4: conditional, systematic mutation set PMID:36192463
- RLP7: conditional, systematic mutation set PMID:36192463
- SRB4: conditional, systematic mutation set PMID:36192463
- IPP1 (inorganic diphosphatase IPP1): conditional, systematic mutation set PMID:36192463
- CCT8: conditional, systematic mutation set PMID:36192463
- MIF2: conditional, systematic mutation set PMID:36192463
- NTF2: conditional, systematic mutation set PMID:36192463
- RET3: conditional, systematic mutation set PMID:36192463
- IPL1: conditional, systematic mutation set PMID:36192463
- PMA1: conditional, systematic mutation set PMID:36192463
- DAD1: conditional, systematic mutation set PMID:36192463
- RPN12: conditional, systematic mutation set PMID:36192463
- TFB2: conditional, systematic mutation set PMID:36192463
- PRP4: conditional, systematic mutation set PMID:36192463
- CDC42: conditional, systematic mutation set PMID:36192463
- PRE4: conditional, systematic mutation set PMID:36192463
- CFT2: conditional, systematic mutation set PMID:36192463
- TFC4: conditional, systematic mutation set PMID:36192463
- RGR1: conditional, systematic mutation set PMID:36192463
- NUP49: conditional, systematic mutation set PMID:36192463
- BET4 (Rab geranylgeranyltransferase BET4): conditional, systematic mutation set PMID:36192463
- SSL1: conditional, systematic mutation set PMID:36192463
- CBF2: conditional, systematic mutation set PMID:36192463
- RRP17 (rRNA-processing protein RRP17): conditional, systematic mutation set PMID:36192463
- DIB1: conditional, systematic mutation set PMID:36192463
- CMD1: conditional, systematic mutation set PMID:36192463
- MTW1: conditional, systematic mutation set PMID:36192463
- CEP3: conditional, systematic mutation set PMID:36192463
- RRP12 (mRNA-binding protein RRP12): conditional, systematic mutation set PMID:36192463
- LCB2: conditional, systematic mutation set PMID:36192463
- NOP14: conditional, systematic mutation set PMID:36192463
- NOP19: conditional, systematic mutation set PMID:36192463
- UTP23: conditional, systematic mutation set PMID:36192463
- SMP3: conditional, systematic mutation set PMID:36192463
- KRS1: conditional, systematic mutation set PMID:36192463
- QRI1: conditional, systematic mutation set PMID:36192463
- MED7: conditional, systematic mutation set PMID:36192463
- COP1 (coatomer subunit alpha): conditional, systematic mutation set PMID:36192463
- MSS4: conditional, systematic mutation set PMID:36192463
- YBR190W: conditional, systematic mutation set PMID:36192463
- LAS17: conditional, systematic mutation set PMID:36192463
- ERG7: conditional, systematic mutation set PMID:36192463
- NTR2: conditional, systematic mutation set PMID:36192463
- BET3: conditional, systematic mutation set PMID:36192463
- SEC5: conditional, systematic mutation set PMID:36192463
- RAP1: conditional, systematic mutation set PMID:36192463
- UTP4: conditional, systematic mutation set PMID:36192463
- SEC12: conditional, systematic mutation set PMID:36192463
- SMC4: conditional, systematic mutation set PMID:36192463
- MET30: conditional, systematic mutation set PMID:36192463
- CSL4: conditional, systematic mutation set PMID:36192463
- VTI1: conditional, systematic mutation set PMID:36192463
- PUP3: conditional, systematic mutation set PMID:36192463
- APC4: conditional, systematic mutation set PMID:36192463
- UBA2: conditional, systematic mutation set PMID:36192463
- LCB1: conditional, systematic mutation set PMID:36192463
- SEC6: conditional, systematic mutation set PMID:36192463
- NIP1: conditional, systematic mutation set PMID:36192463
- RLP24: conditional, systematic mutation set PMID:36192463

Parent terms: is a resistance to chemicals: decreased
